Organism: Canis lupus familiaris
Source: Gene Ontology annotations
Aspect: molecular function
Evidence codes: IEA electronic annotation; ISS sequence or structural similarity

Genes annotated directly (3):
- ADGRE2 (adhesion G protein-coupled receptor E2): enables, ISS
- PTPRS (protein tyrosine phosphatase receptor type S): enables, IEA
- RTN4RL1 (reticulon 4 receptor like 1): enables, IEA

GO term: chondroitin sulfate binding
Binding to chondroitin sulfate, a glycosaminoglycan made up of two alternating monosaccharides: D-glucuronic acid (GlcA) and N-acetyl-D-galactosamine (GalNAc).
Identifier: GO:0035374
Parent terms: is a glycosaminoglycan binding; is a sulfur compound binding
